Transcription factor: ZNF678 (zinc finger protein 678)
Species: Homo sapiens
Database: ChEA3 tissue library, urinary
Content: genes co-expressed with the factor in samples of this tissue

Co-expressed genes (300):
DCP2, ZMYM1, ALG10B, GPR63, USP37, ZNF644, RLIM, CCSAP, RIF1, MTX3, MRPS30, ZDBF2, SUV39H2, CCNT1, PANK3, ZFP30, CHML, ZZZ3, ANGEL2, ZNF724, GTF3C3, ZGRF1, SMAD5, MED12L, ZNF507,
RBM15, EDRF1, EXOC8, SOCS4, FANCM, AFG2A, MCM9, ZNF721, MGA, CEP97, ANAPC1, NAA25, ZRANB3, CEP57L1, MYSM1, NHLRC2, U2SURP, ZNF714, G2E3, TPR, CTC-455F18.3, RRP15, ALMS1, TASOR2, SYDE2,
WDR33, FASTKD1, POU2F1, LATS1, ZNF614, RBAK, FLVCR1, SPAST, USP46, LCORL, ZSCAN12, SLC30A10, CCDC138, ACVR2B, ORC2, CEP295, TASOR, ZBTB37, GSTCD, FBXO28, SRBD1, CCP110, ATR, ERI2, ZNF197,
RGPD6, RANBP2, FANCD2, RBM26, S100PBP, GUF1, XPO1, BRCA2, ZNF107, ZNF138, FZD3, LSM11, ZSCAN20, MMS22L, OTUD3, SASS6, RBM12B, POLQ, ZFX, ZNF260, FANCB, DNAH14, SPRTN, NSD1, MPHOSPH9,
ZNF451, GEN1, TEX15, PRKD3, TSLIG2, UBE3D, BEND4, PIKFYVE, AQR, RMND5A, CENPC, RO60, RAD1, CPSF2, KRR1, RP3-472M2.2, ZNF100, CLASP2, ZYG11B, CEP350, ZNF461, TMEM170B, ZNF529, SHPRH, DICER1,
DHX57, HNRNPU, FAXC, UTP15, ZNF850, APC, TUT4, CTDSPL2, KNL1, RPGRIP1L, ZFP82, LHX4, HEATR1, CCDC18, YTHDC2, KLHL15, TTF2, PHF3, BRIP1, RNGTT, PLEKHA3, SELENOI, ICE2, GDAP2, LIN28B,
NUP155, PTBP2, CACNB4, ZBTB24, PBRM1, STAG2, INTS7, ZNF280C, KBTBD8, ZNF616, HACE1, GXYLT1, DHX15, NFXL1, RP6-24A23.6, SLF1, ZNF234, ZNF215, DCAF17, HELLS, JMY, RBM12, PTCD2, TEX10, FAM169A,
RP11-384B12.3, CLCC1, ZNF594, BLM, ZNF283, MIA3, CEP135, TRMT13, CCDC28A-AS1, SMARCAD1, USP45, RBM41, TBC1D31, KNTC1, ZYG11A, CEP83, CAND1, LONRF2, POFUT3, ZC3H11A, BCLAF1, PMS1, KLHL11, ZNF221, MEIOC,
GCFC2, DOP1A, MCM8, ZNF551, MTMR7, FIRRM, ZNF207, ATL2, CENPL, PCDH9, TMED8, WDCP, NUFIP2, XPO4, CSRNP3, ZFAND4, MTR, ZBTB33, VIRMA, RLF, CHD1, MAP3K2, NEU3, FEM1B, NUP58,
CCDC15, FUBP1, HAUS3, IREB2, ZBED6, THADA, LPGAT1, LIG3, FNBP1P1, RGPD8, KCTD9P1, DGKE, ARL5B, ALG6, KBTBD6, PYGO1, QSER1, ZNF790, ABCA11P, COG2, FBXO22, MTREX, THUMPD2, NCR3LG1, ZNF589,
SPICE1, TAS2R64P, TRMT5, TAF1D, PRDX3P1, CCDC66, MTBP, B3GALNT2, RAPGEF6, MRE11, ZNF227, TTC21B, NDUFAF7, SRSF10, TAS2R30, NEK4, G3BP1, PRPF40A, PHF6, REV3L, SLC16A14, ASPM, NVL, ATAD2B, MSH6,
SLC30A6, ZNF772, EXO1, WDR12, CENPF, ESCO2, ZNF35, KIF1B, ZNF543, NAA15, SCAF8, ANKRD18B, GRK3, DDX52, N4BP2, CCDC39, KCNG3, USP24, ZNF607, ZNF45, NPAT, CTB-78O21.1, DCAF13P3, POLA1, PRP4K
